Clouston syndrome
Homo sapiens, Rat Genome Database disease ontology annotations

An ectodermal dysplasia that is characterized by abnormalities of the hair, nails, and skin, with the teeth and sweat glands being unaffected and that has material basis in heterozygous mutation in the GJB6 gene, which encodes connexin-30, on chromosome 13q12.

Identifier: DOID:14693
Synonyms: autosomal dominant hidrotic ectodermal dysplasia; Clouston's hidrotic ectodermal dysplasia; Clouston's syndrome; Clouston Hidrotic Ectodermal Dysplasia; ECTD2; ECTODERMAL DYSPLASIA 2, CLOUSTON TYPE
Parent terms: is a autosomal dominant disease; is a ectodermal dysplasia
Evidence codes: IAGP association of genotype and phenotype; ISO sequence orthology; ISS sequence or structural similarity

Genes annotated directly (3):
- FOXI3 (forkhead box I3): ISO from OMIA PMID:15771734
- EDA (ectodysplasin A): ISO from OMIA PMID:15500478
- GJB6 (gap junction protein beta 6): IAGP from ClinVar; IAGP from OMIM; IAGP from ClinVar PMID:10471490; 10 more
